Organism: Danio rerio
Source: Alliance of Genome Resources curated wild-type expression
Aspect: zebrafish anatomy

Genes expressed here (1):
- bdnf (brain derived neurotrophic factor): (Adult, immunohistochemistry) PMID:35563087

Structure: Merkel cell
A modified epidermal cell located in the stratum basale. They are found mostly in areas where sensory perception is acute. Merkel cells are closely associated with an expanded terminal bulb of an afferent myelinated nerve fiber.
Identifier: ZFA:0009146
Synonyms: Merkel cells
Parent terms: is a cell
